Compound: Kinome_2680
Species: Homo sapiens
Database: DSigDB
Evidence: kinase inhibitor profiling, Roche panel

Targets (6):
- CSF1R (colony stimulating factor 1 receptor): Ki 3.16228 nM
- FLT1 (fms related receptor tyrosine kinase 1): Ki 1.0 nM
- FLT3 (fms related receptor tyrosine kinase 3): Ki 3.16228 nM
- FLT4 (fms related receptor tyrosine kinase 4): Ki 3.98107 nM
- KDR (kinase insert domain receptor): Ki 12.5893 nM
- KIT (KIT proto-oncogene, receptor tyrosine kinase): Ki 1.99526 nM
